GO term: cortical actin cytoskeleton organization
Species: Candida dubliniensis CD36
Database: Gene Ontology annotations
Description: A process that is carried out at the cellular level which results in the assembly, arrangement of constituent parts, or disassembly of actin-based cytoskeletal structures in the cell cortex, i.e. just beneath the plasma membrane.
Identifier: GO:0030866
Synonyms: actin cortex stabilization; cortical actin cytoskeleton organisation; cortical actin cytoskeleton stabilization
Parent terms: is a actin cytoskeleton organization; is a cortical cytoskeleton organization
Child terms with annotated genes: actin cortical patch assembly (1); actin cortical patch organization (6); actomyosin contractile ring organization (11)
Aspect: biological process
Evidence codes: IEA electronic annotation

Genes annotated directly (3):
- SLA2 (Sla2p): acts upstream of or within, IEA
- ARC40 (Arc40p): acts upstream of or within, IEA
- CBK1 (serine/threonine protein kinase): acts upstream of or within, IEA

Further genes annotated to more specific terms (13):
- CD36_00310 (uncharacterized protein)
- CD36_06270 (uncharacterized protein)
- CD36_26170 (uncharacterized protein)
- CD36_41840 (F-actin-capping protein subunit beta)
- CDC14 (phosphoprotein phosphatase)
- COF1 (cofilin)
- IQG1 (Iqg1p)
- MLC1 (Mlc1p)
- MYO5 (myosin 5)
- PFY1 (profilin)
- RVS161 (amphiphysin-like protein)
- SAC6 (fimbrin)
- TPM2 (tropomyosin)
